MP_ABNORMAL_AORTIC_VALVE_MORPHOLOGY
Mus musculus, MSigDB 2026.2.Mm, Mammalian Phenotype Ontology

any structural anomaly of the valve between the left ventricle and the ascending aorta which prevents backflow into the left ventricle, and contains three cusps, the posterior (non-coronary), right anterior and left anterior cusps, attached to an outer fibrous ring (annulus)

Exact source: MP:0002747

Members (72):
- Vgll4 (vestigial like family member 4)
- Nfatc1 (nuclear factor of activated T cells, cytoplasmic, calcineurin dependent 1)
- Hoxa3 (homeobox A3)
- Spp1 (secreted phosphoprotein 1)
- Nkx2-5 (NK2 homeobox 5)
- Foxc1 (forkhead box C1)
- Anks6 (ankyrin repeat and sterile alpha motif domain containing 6)
- Col4a2 (collagen, type IV, alpha 2)
- Kcnj8 (potassium inwardly-rectifying channel, subfamily J, member 8)
- Kl (klotho)
- Zfpm2 (zinc finger protein, multitype 2)
- Cyfip2 (cytoplasmic FMR1 interacting protein 2)
- Gja1 (gap junction protein, alpha 1)
- 4933434E20Rik
- Invs (inversin)
- Slc5a7 (solute carrier family 5 (choline transporter), member 7)
- Pierce1 (piercer of microtubule wall 1)
- Egr2 (early growth response 2)
- Capza2 (capping actin protein of muscle Z-line subunit alpha 2)
- Sos1 (SOS Ras/Rac guanine nucleotide exchange factor 1)
- Hoxa1 (homeobox A1)
- Chst11 (carbohydrate sulfotransferase 11)
- Eln (elastin)
- Mus81 (MUS81 structure-specific endonuclease subunit)
- Plce1 (phospholipase C, epsilon 1)
- Notch1 (notch 1)
- Ets1 (Ets proto-oncogene 1, transcription factor)
- Myh10 (myosin, heavy polypeptide 10, non-muscle)
- Hras (Hras proto-oncogene, GTPase)
- Ntrk3 (neurotrophic tyrosine kinase, receptor, type 3)
- Pcdha9 (protocadherin alpha 9)
- Egfr (epidermal growth factor receptor)
- Cybb (cytochrome b-245, beta polypeptide)
- Trim45 (tripartite motif-containing 45)
- Cyp26b1 (cytochrome P450, family 26, subfamily b, polypeptide 1)
- Adamts19 (ADAM metallopeptidase with thrombospondin type 1 motif 19)
- Setd5 (SET domain containing 5)
- Adam19 (ADAM metallopeptidase domain 19)
- Kctd15 (potassium channel tetramerisation domain containing 15)
- Mgp (matrix Gla protein)
- Tulp4 (TUB like protein 4)
- Ntf3 (neurotrophin 3)
- Sh3pxd2a (SH3 and PX domains 2A)
- Efnb2 (ephrin B2)
- Hey2 (hairy/enhancer-of-split related with YRPW motif 2)
- Idua (iduronidase, alpha-L)
- Ehbp1l1 (EH domain binding protein 1-like 1)
- Rbpj (recombination signal binding protein for immunoglobulin kappa J region)
- Wrn (Werner syndrome RecQ like helicase)
- Chtop (chromatin target of PRMT1)
- Tnf (tumor necrosis factor)
- Hbegf (heparin-binding EGF-like growth factor)
- Adamtsl2 (ADAMTS-like 2)
- Galnt1 (polypeptide N-acetylgalactosaminyltransferase 1)
- Brd2 (bromodomain containing 2)
- Hspg2 (perlecan (heparan sulfate proteoglycan 2))
- Adam17 (a disintegrin and metallopeptidase domain 17)
- Phc1 (polyhomeotic 1)
- Klf3 (Kruppel-like transcription factor 3 (basic))
- Tgfb2 (transforming growth factor, beta 2)
- Ackr3 (atypical chemokine receptor 3)
- Camsap3 (calmodulin regulated spectrin-associated protein family, member 3)
- Xpnpep1 (X-prolyl aminopeptidase (aminopeptidase P) 1, soluble)
- Prmt7 (protein arginine N-methyltransferase 7)
- Cxcr4 (C-X-C motif chemokine receptor 4)
- Prdm1 (PR domain containing 1, with ZNF domain)
- Matr3 (matrin 3)
- Efna1 (ephrin A1)
- Gata4 (GATA binding protein 4)
- Nos3 (nitric oxide synthase 3, endothelial cell)
- Gata5 (GATA binding protein 5)
- Kras (Kras proto-oncogene, GTPase)
